# decreased protein localization to nuclear periphery during mitotic interphase

Organism: Schizosaccharomyces pombe
Source: PomBase single-locus phenotype annotations

A cell phenotype observed in the vegetative growth phase of the life cycle in which the localization of a protein to the nuclear periphery is decreased during interphase of the mitotic cell cycle. The nuclear periphery is the portion of the nuclear lumen proximal to the inner nuclear membrane.

Genes whose perturbation gives this phenotype (1):
- alm1 (nucleoporin Alm1): alm1delta (deletion, Epitope-tagged protein immunolocalization experiment data) PMID:28974540

Identifier: FYPO:0006583
Synonyms: decreased protein localisation to nuclear periphery during mitotic interphase; decreased protein localization to nuclear periphery during interphase during vegetative growth; decreased protein localization to nuclear periphery during interphase of mitotic cell cycle; reduced protein localization to nuclear periphery during mitotic interphase
Parent terms: is a decreased protein localization to nuclear periphery
